RVE1 (AT5G17300) (part 6 of 6)
Arabidopsis thaliana, AGRIS AtRegNet

DAP-seq targets, PMID 27203113, continued:
BIP1, AT2G32020, AT1G10090, AT2G16040, AT5G18015, AT1G67390, LSP1, AT1G68030, AT1G78740, AT3G01085, GAS41, HDG2, LTPG1, AT4G21366, ESE1, AT2G02410, AGD9, HB22, AT4G13264, AT2G26511, AT5G25305, AT1G50160, MIR166d, AT4G00870, AT2G03180,
SULTR1;1, UGT72E1, AT5G16300, TRM15, AT3G25640, AT3G12410, PAC1, IMPL1, AT1G52130, TRN2, AT5G49040, AT3G44261, UBP3, AT4G39720, PGSIP3, AT2G32360, MIR833a, LSH9, HIP1, JAZ11, PUP15, AT3G63210, AT2G05752, AT3G49150, AT1G80620,
AT2G16668, AT1G27180, AT3G16190, IAA5, AT3G60810, CIPK8, ALA1, AT5G59450, AT2G15860, AT3G27090, AT5G01250, COL5, AT3G07820, AT4G12140, AT5G23640, AT1G13340, AT2G04870, AT4G32230, BGL2, AT5G40180, RVE8, AT3G11310, AT1G21866, AT3G02290, AT5G51795,
LAC5, AT2G15610, IDD5, AT4G23610, AT1G28323, ROT3, AT2G34330, PLP6, AT4G22820, AT4G34103, AT5G25030, AT3G30840, AGT2, AT5G16486, WRKY41, AGAL2, AT5G19130, AT3G23760, AT5G48460, AT1G76640, AT3G58730, AT2G17500, KCS6, AT1G43040, PME44,
ACR4, AO1, NAC096, AT5G17410, AT5G38200, SAC3A, AT1G33420, AT2G36160, AT2G47670, AT5G64910, AT1G13750, NAC050, AT2G32520, AT2G21130, AT5G25205, BGLU32, AT1G70518, SERPIN1, AT3G26950, AT1G45120, PGSIP4, ROD1, EX1, AT2G39725, PHO1,
AT3G16530, AOC3, SGR2, AT2G14930, AT5G14230, AT1G19600, AT1G75150, VAMP721, BAS, AOS, AT3G16680, AT3G46700, AT5G37610, AT1G28620, SMC2, AT5G12280, MIR839, MEE32, CHX27, AT4G07324, AT2G25730, BRL3, AT5G25990, AT2G10265, AT2G14878,
AT2G19802, AT3G59180, MIR2111a, ARF4, MEE14, PLDP2, ECT7, REF6, AT5G26840, AUR2, AT5G39900, ADAP, AT5G36080, AT4G31810, AT4G03630, AT1G60160, ORP4B, AT3G54750, emb1345, AT3G16900, AT3G05830, AT4G16765, KIPK, AT2G01560, EBF2,
AT4G29630, AT5G54460, AT4G37710, LFR, ERF104, AT1G42924, AT3G23850, UMAMIT29, AT1G27550, CUL2, AUX1, AT5G25770, AT5G21940, CSLA02, AT2G35900, UGT74D1, AT2G33430, AT5G24820, MUS81, BHLH92, AT1G50880, AT4G00238, AT3G22920, AT2G10921, AT1G46554,
BPG2, CRN, NAKR3, AT3G47410, ACT7, AT1G52696, AT1G33170, TOPII, RABG1, TIP5;1, PSBP-1, AT1G64020, MIR166e, AT5G15080, PAPS1, ATPD, AT1G48690, PDS3, AT4G09360, AT4G10600, AT4G22990, AT2G01580, AT1G59722, AT3G31380, AT5G10740,
AT5G54220, HK5, AT1G13195, AT1G33700, CBL2, GA3OX1, AT5G62760, AT3G62499, AT4G37608, AT5G44440, AT4G24420, AT1G56418, AT1G65050, AT5G35280, NST-K1, AT1G57980, AT4G01330, AT4G30310, SQE3, AT4G07820, AT5G32345, AT2G04460, SADHU3-1, AT2G24750, AT5G23430,
BBD1, AT5G28000, AT5G16700, ZFHD1, TPX2, AT1G57600, PER4, AT1G42220, AT4G17360, AT2G24800, NAPRT2, AT2G20330, AT3G02315, AT5G25410, AT2G07290, AT3G46270, AT2G41050, AT2G01240, AT3G46390, AT1G32110, RHS14, CLE40, RECA3, AT4G29735, SCAB1,
AT4G01505, AT3G15358, AT3G20200, AT3G30190, AT3G52530, AT1G29380, AT3G46360, AT4G22060, AT1G67328, AT5G12850, EMB3142, FKD1, APT1, ITPK1, SIP4, NIP2, FIB4, AT4G35510, AT5G14280, LCR45, AT5G38350, ECT6, AT2G19150, ABCG3, AT3G05675,
AT5G41590, PMAT1, SNG1, EMB2786, AGL17, ERF1, AT2G21420, AT1G23140, AT4G21260, AT1G51860, TPP, FIM1, AT4G19950, AT3G17998, ARO4, AT1G75710, AT1G27890, SAUR9, AT2G15060, AT2G16000, GulLO6, AT4G18950, AT5G42645, CHUP1, STP9,
AT4G13840, AT1G34320, AT4G13550, ECT11, AT2G28310, AT5G62460, AT4G05540, AT2G22905, AT1G10747, AT4G25620, AT5G20858, AT5G15750, AT4G39190, AT2G16905, AT1G59885, AT3G25400, AT2G30060, LINC4, AT5G46013, AT5G51770, AT1G50410, AT1G43940, ALA3, ARG1, VIP5,
AT3G14380, AT4G03911, AT5G59350, FSD1, AT1G72390, HHP2, OBP2, AT4G16660, AT2G16140, AT5G03110, FAMT, AT2G16890, AT2G21385, AT1G51090, CPN20, AT5G47940, AT5G03600, GlcNAc1pUT2, ASG3, AT5G01230, AT3G42545, HCF101, bHLH121, MIR399b, NAI1,
CYP705A12, AT2G21500, AT4G36000, AT3G57950, LAC12, BKI1, AT5G16640, AT2G24761, AT2G06950, AT1G53360, MEI1, AT2G16960, CPSF30, IQD28, DRB2, AT4G19239, AT1G10750, CAM5, AT3G31915, AT1G13200, AT4G08135, NPSN11, CKS1, AT1G64710, UMAMIT4,
AT1G79010, AT1G36920, LEA7, AT1G29660, CNX7, AT3G26760, NHD1, ABCC4, AT5G49555, AT1G53190, AT4G03530, KAK, AT1G59535, FSD2, VND7, AT1G74490, GGH3, AT5G03020, AT1G31690, CYP78A7, AT4G36130, DUR3, ZIM, ERF-1, AT2G04000,
AT4G17440, AT2G36920, CCD7, GLR2.7, AT3G31023, AT1G35760, AT3G50340, PHR1, AT5G08660, AT1G29785, STP4, RBL6, AT3G42780, AT1G76670, AT1G02816, TPR16, AT3G26510, AT4G12275, AT2G15000, AT3G31450, AT3G13830, mMDH1, VAB2, AT3G06590, AT4G02541,
AT1G12500, AT2G42480, AT5G20310, AT4G08267, AT3G21338, AT3G30690, AT2G05970, AT3G24542, AT1G20070, MIR167d, AT1G36740, AT5G48240, FBH3, AT1G31920, PTR5, AT1G55770, AT2G07981, AT1G51350, AT5G43460, AT1G12660, CCD8, ATB' DELTA, PAPP2C, AT4G29905, AT5G28468,
AT5G14602, HAG1, AT1G51160, AT1G63950, ALL1, AT1G07280, ABCA12, AT4G29310, TRO, AT4G33860, HRD, AT1G60080, AT5G01950, AT5G42223, AT4G18680, PLAT3, AT5G35775, AT3G09320, AT3G27470, OTP81, bZIP2, FRS8, AT5G06030, PEN1, AT3G46870,
AT2G46060, JAL34, AT5G28470, UMAMIT35, AT1G07705, OTP51, DFC, AT1G56220, AT5G19950, AT5G61670, ATCHX1, NRT1.8, AT4G17585, AT1G67190, AT5G11560, AT1G70782, AT2G24693, AT1G47485, ACHT5, AT2G12900, AT5G44562, AAR3, AT2G10014, VTC5, RPN13,
AT1G14210, FWA, AT2G40500, ML2, NUDT18, CHR40, AT4G28650, ASPG1, HTR12, AT3G31068, RD28, COR47, RALFL19, RAD52-1, AT3G52730, DTA2, AT2G28240, AT3G21100, SHD, AT2G16050, AT4G15650, AT2G10810, AT5G27495, RIN13, RGTB1,
AT3G24180, AT1G60505, WOX1, SDG25, PAP8, RLP9, AT3G57620, AT4G16490, AT5G22100, AT5G35076, AT4G20230, ckl3, AT1G33475, LACS2, AT2G18620, AT3G21330, RAP2.9, AT5G50930, AT2G27940, AT2G28960, AT1G13360, AT5G26220, TGA3, AT5G23750, AT2G46494,
ATL5, AT1G59860, AT4G15700, AT5G43820, IDD2, AT5G35526, PLC2, HAT14, AT2G03350, AT3G19550, AT2G33160, AT3G53403, TSO1, SEX1, AT2G36210, PUM7, CLL1, PDF2, AT3G50350, AT5G42850, WRKY14, RLP34, SBT5.4, AT2G46995, AT5G41580,
CKB1, AT5G26150, AGP41, AT1G51040, AT2G12640, AT2G31800, ERF2, AT1G53163, AT1G04320, AT4G05494, AT4G02480, AT4G08145, PAL3, AT1G70280, AT1G08315, AT1G56640, AT5G22270, AT5G14150, AMT1;3, MTO3, AT3G30849, CYCJ18, MYB94, AT2G16670, AT2G13840,
AT3G60510, UGT85A5, AT1G47680, AT5G27860, AT5G37520, CPK15, TERT, AT2G30600, AT3G23570, AT1G21323, AT1G30030, AT3G28918, AT3G45680, AT3G07620, LSM1A, AT5G59845, AT1G36200, CSLC12, AT3G58580, AT3G58300, SEC6, AT2G44530, MBF1B, AT4G01760, AT2G15270,
CSLA10, AT3G30216, MIR156c, AT4G36530, AT4G28790, AT2G19120, AT1G15770, AT3G30848, AT5G65925, AT1G75760, AT4G13505, AT5G07760, AT1G49840, PUB26, RECQ4A, SCRM2, AT1G59690, AT3G31340, TSA1, AT2G19660, AT1G36910, AT5G18650, bZIP68, IBR1, LCR16,
AT3G28010, NRPD1A, APTX, AT2G03950, AT3G24080, AT1G27530, ARI15, CML23, AT1G43415, AT1G17545, AT5G45428, PPT1, AT5G57480, AT2G16710, AT1G52155, XND1, AT1G09310, AT5G15990, AT4G09630, PTF1, IGMT1, NF-YA4, AT5G59500, AT4G17960, AT5G55670,
ARSK1, AT1G32049, PRXR1, OEP6, AT5G47180, AT5G24990, AT1G62290, AT5G62720, AT3G25700, AT3G50540, AT1G45160, OST1, FH6, AT3G50120, PPC2, AT5G55650, CER4, AT4G01890, AT1G69450, LACS3, CYP708A3, AT3G47380, CIPK15, AT1G31720, AT1G32690,
AT1G74940, ABCG31, AT5G26250, AT4G26540, APL4, AT1G52540, PHE1, AT3G30330, AT1G41893, MAF1, AT2G18140, AT2G15870, AT3G03940, UMAMIT40, AT1G44286, AT1G16630, AT1G27750, CBP20, UMAMIT42, AT4G33945, ELF5, AT1G47830, CINV1, AT1G42520, AT4G18375,
AT3G19200, AT2G05133, AT4G09700, AT2G30930, KEU, OXP1, AT1G63830, AT1G60330, AT3G11420, AT3G29797, ATSTE24, AT3G18840, AT4G17450, AT1G25570, AT1G48145, FTSH1, AT2G13865, ARF17, AT5G38195, AT2G19230, AT5G45500, BFT, BGLU15, AT5G13590, RHA3B,
INO80, SFR6, SHM7, AT2G25150, AT1G34280, AGL50, AT5G22310, AT3G54470, AT1G52370, AT4G39280, MEE11, AT3G32280, AT5G42610, AT1G29180, NRPB4, EMF1, MIR172c, AT3G15520, EMB3103, AT5G47225, MPK6, AT3G22150, AT2G42990, FVE, MIR169j,
MYB3, ZIP5, AT2G47200, AT4G20365, AT1G60783, AT5G59050, PP2-B1, AT4G13285, HB17, MPK5, AT2G07300, KEA5, AT3G22230, AT1G47625, AT3G43123, AT3G55672, AT2G43235, RR22, APRR2, SFP2, XID, AT3G19910, AT3G03030, AT5G28263, AT2G35850,
AHG1, SGP1, AT5G35580, HSFA6B, DOF6, GRF6, VAP27-2, TUA6, AT5G64730, AT3G23080, AT1G28610, AT3G46500, AT2G11005, AT5G28487, RAP2.10, AT3G15970, AT2G40430, AT4G01530, SUVH1, AT5G18450, AT1G31258, PGR5-LIKE A, AT1G43010, AT4G26910, AT2G14590,
AT4G02410, AT3G54250, AT1G23724, HBP1, AT4G10130, AT4G08690, AT1G68400, AT3G08762, AT4G05460, AT5G24100, AT1G33770, MAT3, SPHK1, AT3G05990, CDC27a, AT5G29020, MIR832, AT2G33006, AT5G09430, RABG3A, AT5G13950, AT2G18220, AT5G47150, AT1G29700, NF-YC3,
AT5G56840, AT5G34840, AT2G34270, AT1G76970, ACD5, AT2G15360, MIR157d, TRM19, AT5G05430, AT5G03660, FH3, AT3G03852, AT3G28412, AT1G35617, RALFL12, UKL4, AT5G29053, AT3G58090, HRS1, AT1G64140, AT5G10980, RGF8, AT5G23950, AT3G10116, AT2G07100,
SDF2, LOH2, NOV, AT2G39640, AT1G22570, AT4G28397, AT4G35080, AT1G51990, AT2G20400, AT1G58120, AT5G52050, RAV2, AT2G07020, ASHH3, AT4G17280, AT1G49230, AT4G34420, UGT84A2, SMO1-1, PAF2, ABCB12, AT4G15690, SLY2, UMAMIT27, AT1G32160,
UVR8, AT5G54400, AT1G47350, OFP9, AT3G50695, AT5G66310, ABCG33, AT5G11910, GGPS1, TLP-3, AT4G13180, ATRER1C1, CYP71A12, NIP4;1, AT3G44100, AT3G19085, RTFL21, AT3G23955, ZIP4, RAP74, AT4G12423, AT1G74150, AT5G33270, XTH31, AT2G05500,
ALG10, AT4G08200, AT3G49162, AT1G65907, AT2G29170, APRL4, AT3G45570, AT5G62210, AT2G43340, AT1G35570, GATA4, TRM23, AT5G45440, AT1G23074, AT5G16060, AT1G27090, AT4G08340, ABCG19, AT4G15730, AT5G35120, ARR3, AT4G39360, AT3G23270, CLC-B, AT4G16770,
AGO7, AT5G63480, AT2G25720, HK2, CDT1B, TET8, AT4G22360, AT4G17914, AT3G11920, AT5G41710, AT1G21330, MLO3, AT5G44830, AT5G08060, AT1G21500, eEF-1Bb1, RAPTOR1, PME61, AT4G02860, ATOBGM, PORB, AT5G38037, AT3G51270, AT1G55840, BLH5,
AT5G49110, AT5G49770, AT3G30183, AT2G38330, AT3G45760, AT1G33220, SRS2, AT4G09090, AT3G13210, PIRL9, ABCG15, CSY5, AT5G56830, AT3G05500, AT5G35320, AT5G24680, PGGT-I, LHCB4.3, cICDH, PPa6, AT3G04860, AT2G06070, AT5G16230, CLE18, AT2G01990,
AT2G05812, AT2G04036, HA7, AT3G43442, PLL5, AT4G32295, AT1G76830, AT1G12423, AT5G26717, AT5G54340, SCRL6, AtMT4b, AT2G23160, ABF3, AT3G28270, TRY, AT4G34330, TDR1, AT1G27520, AT2G10205, AT1G74610, AT1G15740, RAD5, AT1G54440, AT1G54240,
AT5G05220, AT2G42450, CYCP2;1, AT5G15640, CYCB1;4, AT1G23810, AT5G45620, AT3G55640, AT5G06165, AT1G58561, CAT6, AT4G18280, AT5G26810, AT5G48420, AT4G15390, FBR12, MYB81, AT2G27505, AT5G04920, AT5G02640, AT4G10880, MIR159b, THI1, AT5G65660, MMZ2,
UMAMIT17, SKIP3, UND, AGG2, AT2G36950, GNL2, AT5G50180, GH9B18, SMC5, AT1G76954, GTG2, AT5G58820, PUB17, AT3G43270, IND, NANA, PRMT4B, emb1211, ARF9, AT3G59470, IQD27, SGR9, AT2G24696, ABCI8, AT2G11165,
AT1G56490, ABCC11, AT3G49610, AT2G23950, SADHU5-2, AT4G10230, AT2G46580, SCL8, LCR20, ARL, AT3G44000, AT5G19175, AT4G06595, ORP1B, GLIP2, AT5G45660, ALE1, AT4G26225, KAB1, GLYR2, AT4G04408, AT5G41100, AT1G47389, AT4G21250, AT1G66260,
AT1G17030, MIR166a, AT1G23640, AT2G06541, PEX22, AT5G07630, AGL82, AT3G23160, ABCB26, LON1, AT3G55940, AT4G07460, RGF9, AT5G03204, AT4G37235, PRP4, ATPMEPCRC, AT4G30650, AT3G24465, AT5G04750, AT1G78850, FUS12, AT2G14080, AT5G35756, NPR1,
AT1G04300, AT3G24100, AT1G42480, AT5G45210, MCM8, AT5G10210, PCK1, CIP1, SRF3, AT5G03668, AT1G31030, AT2G29360, CAB1, AT3G12840, AT5G33260, QS, AT1G42888, AT1G63140, AT5G48490, AT5G07842, AT2G14255, AT3G13525, HKL1, AT3G60730, WRKY39,
AT4G14310, AT5G52940, AT1G24256, AT2G06960, PIN3, AT5G38960, AT3G57400, HSD5, AT5G40020, AT5G15220, AT3G22555, NUDX15, GolS2, AT4G08333, JAL23, AT1G47395, AT3G03070, AT4G32240, AT1G61095, HYD1, GR-RBP2, PLC4, AT4G18690, RLP20, AT1G11660,
RR13, AT1G66130, XEG113, AT2G05590, AT1G65090, AT2G22590, AT1G06890, AT1G35790, DMC1, RNR2B, UCH2, AT4G00880, MAMI, AT5G44495, GGH2, PGP10, AT3G52710, ABC4, AT3G03400, SCPL51, AT2G13542, AT2G14843, AT1G31710, AT1G63010, AT3G61390,
ckl5, AT3G52510, MYB17, AT4G03260, AT4G32030, AT4G33820, AT1G64320, AT2G04800, AT1G64600, MLO8, AT1G33430, AT4G10550, SK8, AT5G44065, SECE1, AT5G67150, AT1G21440, CYCD7;1, LCR84, AT4G11800, AT3G59720, ELC, HTA7, EXGT-A3, AT1G11145,
AT1G51410, AT2G05995, HSFA1E, AT3G61870, FAR6, AT5G20760, PI4K GAMMA 7, AT4G09190, EMB1586, AT1G49200, AT1G01390, AT5G15980, RHA2B, AT1G51620, CHX18, NUC, PHO2, AT3G15960, AT5G66440, AT1G20240, AT3G42791, AT2G41415, AT5G66470, AT3G47250, ATIM,
RST1, ATM2, AT5G41180, AT1G77640, AT5G53635, AT1G10717, AT1G43030, CNGC3, OPT2, AT2G33850, AT5G40500, AT2G21860, AT1G04720, AT5G36130, DWA3, AT2G29240, AT2G40230, AT4G33180, ETT, AT3G11130, AT2G11891, AT1G03370, AT1G31335, GTE8, AtS40-3,
AT5G37860, PHYA, BBX29, AT3G02890, HIPP22, AT1G35550, UBQ1, AT1G26320, PATL1, AT4G06600, AT5G19680, MEF18, CYCA2;4, AT1G48860, AT2G26270, NIT3, ROPGEF3, APY2, AT1G14590, ADF9, HDG12, RIC5, BBX14, AT1G54840, AT1G31772,
AT1G28630, ATL43, WRKY74, BGAL10, AT2G35290, AT2G05435, AT2G38390, ABCG8, AT59, AT3G55410, SS1, ATJ6, AMY1, SEU, AT5G62890, TLP9, AT5G56390, PAPS2, PCK2, AIM1, LCR31, AT3G20450, PGL2, ATPQ, bZIP1,
AT2G12905, UNE4, AT1G20870, NP3, AT5G49850, AT5G20045, AT1G07470, PSY1, AT2G38430, AT1G24160, iqd21, AT1G36500, AT5G65676, NDPK1, CFM2, AT5G39000, AT1G32880, AT1G33290, IMPA-8, AT3G02490, AT5G65305, AT5G48655, AT2G44400, AT5G25100, SWEETIE,
TOR, ALPHA DOX2, AT2G02720, NP2, AT4G22020, AT1G35920, AT1G26370, ERD15, AT5G43440, ENT4, AT1G63410, AT2G06060, AT3G06455, AT1G17147, GPT1, AT1G52211, CPK29, AT4G29770, PRORP2, AT3G22580, RABB1C, AT5G66053, ISU2, MEE3, AT5G06570,
AT1G47640, RK3, SIGA, AT4G17780, AT4G17680, AT4G13010, AT3G45430, AT4G13710, SCRL21, AT1G55625, MLH1, AT1G58090, AT3G05130, AT3G03670, EXLA1, AT3G14760, AT4G10540, AT2G38970, CHX16, EHD1, AT2G10910, CHR1, AT3G49710, AT2G24625, ALD1,
AT5G46871, AT4G14615, AT4G03700, CYP89A2, AT1G12460, PR1, AT5G18130, AT2G32130, AT2G13160, CYP716A1, AT5G66820, AT3G50400, XIC, AT4G36560, HVA22A, CHR34, AT5G48560, AT2G11522, PUP9, AT1G17340, AT1G51480, AT3G16350, AT5G22390, sks5, AT2G13720,
CPK5, AT1G36290, AT4G05091, AT1G57780, AT3G30580, LRB3, AT3G22240, AT1G50910, MYB90, VATG3, LSH10, AT4G37080, AT2G17280, AT2G10450, PMT5, AT1G46840, AT5G03480, AT4G03150, AT1G49440, AT1G07901, AT5G36015, AT5G28917, AT2G22200, ATK3, AT3G01190,
ARI9, AT1G63240, AT1G60070, DRP4D, AT1G66630, HST, AT1G04625, AT3G29800, SPS1F, AT3G14240, APR1, ALC, CAX3, LCR82, AT5G37530, AT1G31550, AT4G08820, AT5G28655, AT5G14495, AT4G16240, AT2G20835, AT3G58600, AT1G29000, AT1G62410, AT3G53190,
AT5G39581, ACR1, UBP8, AT3G13175, AT1G59835, AT3G51000, AT3G01311, LOG2, sks12, ARI4, AT5G33399, AT1G73700, ARI11, MYA1, AT2G02770, AT1G05291, LCR9, AT2G39420, AT3G28420, RVE2, AT5G35420, MLP165, AT3G01170, AT4G35240, AT2G38410,
AT2G38900, FAR4, MEE23, AT5G41890, BAM3, AT5G28535, AT4G31270, NRT2:1, AT1G33930, AT5G44150, AT2G30380, NFU4, SHM3, OZF2, AT3G51690, AT1G70944, MIRO1, AT2G39160, AT2G43890, RLM3, AT5G63250, ACO2, AT5G61997, AT3G49460, FAF2,
CUC3, NET1C, AT2G41160, AT3G15650, CMT3, AT5G27700, CESA5, AT5G49640, AT3G29774, ERF38, AT5G07580, AT3G03560, AT5G16810, SMC3, AT5G27930, AT4G21215, AT3G57030, AT4G27745, CAT1, AT1G67150, AT5G14700, AT1G77570, AT5G35400, AT2G02890, AT4G19520,
AT5G28465, AT3G46350, AT4G12170, AT1G50140, AT5G47550, AT2G07580, SDH4, AT3G49340, FAD2, AT4G25433, AT3G26860, AT5G05965, AT1G27385, AT5G27490, MAPKKK9, TAR1, MPK7, AT1G22010, CAD5, AT4G13120, AT2G33400, APT4, AT2G27200, AT1G52342, MKS1,
AT1G61688, CB5-E, AT2G28507, AT5G12400, LOX3, EXL3, AT4G08410, PIP2E, AT5G21030, AT3G07670, UXS1, MIR865, AT2G18820, AT2G28040, AT1G32530, SQS2, HSP1, FER, AT5G42677, AT2G36632, AT1G24110, AT4G13400, RTFL7, AT2G34450, AT5G53030,
UGT85A1, RECQL2, AT1G22540, AT3G25715, AT5G38980, AT4G17700, AT4G00910, NRT2.2, GAMMA-ADAPTIN 1, AT1G10350, RKP, AT5G28845, AT5G62350, AT3G28193, AT4G09150, AT4G12060, AT3G08820, EXPA1, AT5G33404, AT3G04150, NF-YA6, AT5G38690, SUS1, AT1G30130, AT3G46930,
AT5G25920, AT5G42670, SRS, AT3G44980, AT3G17340, AT4G04293, WOX2, AT5G39090, AT3G61900, AT5G04020, PDLP2, GA3OX2, AT1G44000, AGY1, UBC29, PP2-A1, RPS1, AT4G17150, AT5G37130, AT1G77040, AT2G16016, CYP71B8, AT3G31910, AGL94, AT4G39361,
AT1G11170, BCAT-1, SCRL12, MUB1, MBD13, SUS4, AT1G14260, AT5G35413, AT3G17060, AT1G22700, AT5G66560, CW14, AT5G14540, AT2G05985, GP ALPHA 1, AT5G03445, SIAR1, AT3G29080, WRKY15, AT3G48526, PID2, AT5G10695, AAE3, AT5G44360, FMO GS-OX3,
AT5G19720, AT5G44417, AT1G21525, AT1G03020, FLS4, ORA47, SWC2, DIC2, AT5G34830, AT3G24840, AT4G01975, AT1G30250, ARF20, XPO1A, AT1G55400, AT5G26990, AT5G56900, ORP2A, PAP17, AT5G10625, AT5G44390, AT5G56530, AT4G31470, AT3G21690, AT1G33080,
AT3G59490, nPAP, AT5G20670, SEC61 BETA, AT5G25451, AT5G05113, TET9, AT2G24420, AT3G10120, CVP2, AT5G28642, AT3G27350, RPA70D, AT1G75570, AT3G04184, PMT1, AT5G05180, UPL4, AT1G65385, AT3G61500, ROPGEF6, BARS1, AT2G31130, AT1G51900, AT1G12800,
AT2G18240, FUS5, AT5G45280, AT4G22660, LCR38, FRB1, GATA1, MIR397a, AT1G26470, AT5G01800, AT2G42100, AT5G28524, AT1G51050, AT3G01326, AT1G35610, ABCG2, AT3G59240, AT1G52780, AT1G22180, AT1G17285, AT1G15640, ERO2, CID5, AT3G19595, AT2G10440,
TBL4, AT1G53380, CMPG2, cPT4, SP1L5, GATA27, FLOT1, AT4G29050, AT4G36268, AT5G66564, LBD42, PYL13, AT4G21570, AT1G27030, CLE45, AT2G18370, AT4G12930, AT2G47500, ACI1, EIF2 BETA, SNRK2.3, SCO1, TRM28, BHLH100, AT5G03450,
AT1G62310, AT5G64343, CalS7, AT1G20795, AT5G44530, CYCB2;3, AT1G47405, AT2G19880, AT5G33355, CKX1, EMB976, AT2G12470, LSD1, VGT1, BSL1, LOG9, AT3G44117, RECA2, FAB1C, MIR395f, AT3G54730, RBP47B, EMB2795, MIR169a, AT3G57840,
CLPB2, AT4G32290, AT2G21930, STK, AT5G67120, NEK6, ARF10, ATKRS-1, IAMT1, DGK6, RTFL10, AT5G49665, AT3G15630, AT3G45243, PAB8, VHA-A3, PP2CA, AT4G02465, LBD35, AT3G62620, AT3G28570, D27, AT4G04290, AT1G05960, SLD1,
AT3G29560, AT4G18300, VIIIB, BBX13, CIPK21, UTR6, YAB5, AT2G24700, HA3, MNP, THO1, AT3G16432, AT5G28916, PUM25, AT4G40050, AT3G24615, ADS4, AT3G45285, AT5G33432, SEH1H, AT5G58495, AT3G42220, AT3G45160, KCS21, AT2G11630,
AT4G23120, AT5G56400, AT5G56240, AT5G56100, AT1G47300, AT5G27238, AT2G04910, AT3G62270, AT2G45180, OXS3, SPA3, VIP2, WRKY53, AT4G05240, AT5G35890, AT3G58877, AT1G35980, RACK1B_AT, AT1G22140, AT3G10185, AT2G28230, GSTU4, AT5G55640, AT2G12160, PAG1,
BBX17, AT5G65274, AT5G50050, AT4G11540, CYTC-2, OFP17, AT1G22950, AT1G73750, UCP5, UBP13, AT5G58005, AT5G25210, LEJ2, LCR29, EXPB4, ACR12, AT5G40605, AT2G11640, ATSPS4F, AT5G27715, AT2G31850, HB6, NAM, AT5G27330, AT1G35614,
AT1G54820, ALF5, PAH1, FAD3, LACS9, AT2G19360, SCRL18, AT3G05327, AT3G25290, AT5G37950, AT4G07583, AT4G29410, ACC1, EXPA7, AT1G05575, CYP71B11, AT5G37250, AT1G21420, YLS5, AT2G16895, SRS4, AT1G77580, PSRP3/1, DABB1, AT5G18525,
AT4G02690, PERK11, AT3G15351, AT1G74205, PRAF1, AT2G01680, AT5G45650, AT5G03495, AT2G11830, AT2G44000, AT1G26270, EML2, AT3G28005, MEE22, AT1G45015, AT4G17915, NPQ1, AT5G43520, AT3G22180, AT1G55365, AT5G45960, AT2G13410, AT4G00225, AT1G56710, ARGAH2,
NHO1, CYP96A10, AT5G60580, AT4G23000, AT4G20320, AT5G05350, ERD5, AT4G12090, AT3G13630, AT4G12520, AT5G37740, ATPXG2, AT5G60250, AT5G18350, AT1G58225, CDKC;1, AT5G08180, AT3G15359, AT2G43550, AT3G07070, OFP16, VPS15, HB30, RABG3c, FUS3,
AT4G12426, TEJ, AT3G28321, AT2G25040, BRX, AT1G19460, AT1G22160, AT2G17940, AT1G43810, AT2G31040, AT1G34050, AT3G09250, MHK, NRPB3, AT1G11040, AT1G30800, AT3G10530, AT1G67910, BASS2, AT1G80280, AT2G05020, ENOC, GSTT3, AGL13, AT2G43640,
AT2G13363, AT1G37000, AT2G06240, RCI2A, AT1G15850, G6PD2, AT4G32970, AT3G12965, AT2G43300, PAL1, HOL1, VTE5, AT1G42960, AT2G34835, CDF3, MIR399a, AT1G63522, AT2G26215, LHCA2, AT2G10760, AT1G74470, UBC30, CYP71A22, AT2G24580, AT2G28140,
P5CS1, AIR1, AT4G01335, ARCK1, AT1G22350, DML3, iqd9, RLP44, AGL15, AT1G64185, DEP, AT2G38260, MYB54, MP, AT2G47970, HRGP1, AT5G62330, HSFB3, AT1G76600, AT1G45230, AT1G53180, AT4G01390, AT5G51800, DEL3, TPR3,
AT1G19540, AT5G04970, UVH3, AT3G45740, LSH3, AT3G30418, AT5G12060, AT2G05642, GLIP5, NRPD1B, GA2OX6, QKY, RTFL13, AT3G04640, AT5G62910, MIR393a, CYP81F3, AOP3, AT5G03970, AT3G09750, AT2G17150, AT1G13810, RSH1, PERK7, AT2G27580,
AT3G23860, AGO3, NCED5, AT5G56369, GRXC2, AT4G01140, XK-2, AT3G52700, AT1G11620, AT4G21895, AT2G10975, AT3G42155, AT2G37730, SHV3, PDCB4, ATBRXL2, CLS, AT2G21350, AGT3, GDU3, AT5G33240, MPK14, AT1G72490, AT3G53950, ELC-Like,
AT4G26920, AT1G13680, HA1, AT2G37480, iqd2, RR19, AT2G31005, AT3G46720, CARB, AT4G37550, CLH2, AT1G23935, AT1G59770, AT2G16881, AT4G35910, AT4G18255, AT5G18037, AT2G25185, AT1G65170, AT5G48590, AT5G57000, HISN6B, AT3G21590, KUP9, RPA32B,
AT3G28190, AT1G17410, AT3G28040, SRFR1, AT1G32030, AT1G67340, FKBP13, LBD25, AT2G15025, AT4G02840, AT5G66790, AT5G41300, SAP7, AT4G33800, BGAL1, AT2G37950, CLE41, AT3G03370, AT4G29760, EXT13, MBD1, AT2G12462, AT1G33090, APRR4, AT5G34790,
AT5G52882, AT5G46840, AT1G50590, AT3G46480, WRKY24, PGL5, AR781, AT4G23530, AT3G30821, AT5G43920, AT1G30845, GLN1;4, AT1G36440, AT2G22241, AFB5, AT3G13900, ASN3, CYP78A8, AT2G42350, AT4G03090, AT5G55890, MUB2, AT3G60300, AT3G30310, Cand6,
AT5G10010, AHP4, AT5G05140, AT5G48140, OFP1, AT1G66890, AT1G68490, P58IPK, AT1G14688, PUT4, SNX1, AT5G52730, AT1G14330, AT1G63420, AT4G05400, AT5G50020, AT2G22821, BGLU16, AT4G15590, MSBP1, AT3G23260, EMB2804, SQE2, VHA-E2, AT2G43140,
AT2G15020, SK21, AT5G33382, AT5G43745, AT2G40400, AT1G70180, AT1G65070, AT3G24060, AT1G48180, AT1G69650, AT1G68430, AT5G61660, eIF6A, AT5G44600, AT3G55840, AT1G31370, ERA1, RABA4E, AT1G50850, IDD11, CYP94D2, BBX31, bZIP4, IAA8, SUC1,
MAKR2, AT2G34140, AT1G34545, PRK, PUB25, AT2G10900, AT1G35900, TAS1B, CRLK2, AT1G07990, AT1G67180, AT5G28180, AT1G05136, AT1G26190, AT5G47020, AT3G54880, AT4G09290, DMR6, AT1G35110, AT1G35186, AT3G51950, c-NAD-MDH1, AT1G44045, AT5G41320, Z-ISO,
AT5G26345, AT3G43835, MYB110, AXL, AT1G03440, AT5G62280, AT3G06620, PMEI1, AT5G27410, bHLH093, AT3G29762, AT2G43530, AT2G36030, AT1G62420, AT4G14270, AT1G77540, ABCC6, ARD1, AT3G06750, AT4G09640, XRN4, AT2G04810, AT2G14793, AT3G08880, AT4G06752,
AT5G47930, AT5G10080, AT5G35332, AT3G59350, AT3G04903, MIS12, FMO GS-OX4, AT4G33870, AT3G61035, AT2G16980, CYP71A23, AT3G15260, AT2G24755, AT3G04545, AT2G21810, MKK9, ATL8, LURP1, AT4G27654, ATERDJ3A, TGG2, AT4G16040, MSRB7, AT5G37400, CYP707A3,
AT1G01920, AT4G31250, AT2G06166, AT1G52870, MYBL2, CBL, CYP710A1, ZFP5, AT1G28000, AT2G36724, AT3G06665, AT1G55790, TUA5, AT5G58510, MYB30, AT5G45580, AT1G21580, AT1G53450, emb2746, AT3G29642, AT1G56300, PDF2.1, AT1G21080, AT1G26990, AT2G38000,
AT4G02660, GPT, AT1G32225, AT3G42445, MT1C, AT3G13480, AT4G19645, AVP1, AGO10, AT4G20970, TOPP8, AT3G59170, AT5G55040, CYP705A30, AT4G14105, AT1G51890, UBP14, AT3G46430, SULTR1;3, LBD7, SMAP2, AT5G49220, YSL1, AT1G64380, AT4G09470,
EXL5, AT3G21910, AT3G21710, AT4G16141, AT5G33421, AT3G06660, AT2G10940, AT5G23955, AT1G44075, AT1G47495, AT3G07080, PPC4, AT2G31902, AT2G19240, PUM24, AT1G29070, OEP7, EMB1968, AT1G11925, AT3G07150, AT1G42703, AT5G23870, AT4G17765, AT3G49770, AT4G20210,
MIR171b, AT1G71810, AT1G69160, AT5G50011, AT5G37540, LBD20, AT5G22555, HDA7, AT1G43660, IDD16, ATSRL1, LAZ5, IQD5, ATXR6, SPX4, AT2G22760, AT1G31790, AT4G35380, AT3G07640, SD1-29, AT5G66960, AT1G68935, AT2G36320, AT4G08035, AT4G09040,
AT1G62120, AT4G39610, RABA5b, UNE1, AT4G08220, THA1, AT1G49290, AT3G14475, AT2G30230, LCR42, AT2G26440, SNC1, AT4G26990, DEG3, AT5G61260, AT2G43700, SK1, AT5G35780, PnsB3, AT4G20450, CYP705A4, AT2G37370, ATBET12, AT1G80450, CRK32,
AT3G42148, AT1G60120, CID12, AT4G38200, AT1G23040, AT2G23690, MYC3, AT5G57100, GPAT2, EME1A, STV1, AT1G02350, AT4G11310, AT1G75960, ABH1, AT1G16100, AT1G13720, MYB42, AT5G42591, AT3G49890, AT3G29410, AT5G35570, AT3G17750, AT5G51270, ATCHX5,
AT5G53486, ORG4, AT2G11320, AT3G42110, IGPD, MIR393b, AT1G43000, AT1G51915, CYC3B, AT1G71020, SPL4, AT2G22510, AT1G24148, AT2G06296, AT1G01320, AT2G23890, NAC045, AT4G32920, AT4G29090, MEKK1, ABCA7, AT1G26430, AT2G46230, AT3G50620, AT2G11507,
GLR2.9, AT5G11700, AT3G30847, AT1G75400, IKU1, MGT9, TTN7, AT1G74620, AT1G43886, AT3G02320, AT4G19970, AT1G75590, AT5G18780, AT3G43410, AT1G29580, AT2G17930, M10, AT4G31630, AT2G03200, LNG1, AT1G03280, AT2G27930, AT3G03270, AT5G31496, AT1G11595,
AT5G35610, SLAH1, SRF2, LRL2, AT1G22430, AT1G72080, SCRL15, AT5G20790, AT4G05145, AT4G17670, CRA1, AT3G46666, ERD3, ALMT9, GLYI7, AT1G80220
